Organism: Danio rerio
Source: Gene Ontology annotations
Aspect: molecular function
Evidence codes: IBA biological aspect of ancestor; IEA electronic annotation

Genes annotated directly (5):
- galnt10: enables, IEA
- galnt13: enables, IBA; IEA
- galnt14: enables, IEA
- galnt1: enables, IBA; IEA
- galntl6: enables, IEA

Genes annotated directly: enables, IEA; IBA (4):
galnt11, galnt16, galnt2, galnt3

Genes annotated directly: enables, IBA (7):
galnt8a.1, galnt17, galnt12, galnt9, galnt8b.1, galnt18b, galnt7

GO term: polypeptide N-acetylgalactosaminyltransferase activity
Catalysis of the reaction: UDP-N-acetyl-D-galactosamine + polypeptide = UDP + N-acetyl-D-galactosaminyl-polypeptide. This reaction is the modification of serine or threonine residues in polypeptide chains by the transfer of a N-acetylgalactose from UDP-N-acetylgalactose to the hydroxyl group of the amino acid; it is the first step in O-glycan biosynthesis.
Identifier: GO:0004653
Parent terms: is a acetylgalactosaminyltransferase activity; is a catalytic activity, acting on a protein
